Organism: Homo sapiens
Source: miEAA, NPInter precursor

microRNAs (1):
hsa-mir-206

microRNA set: NONHSAG025546
